Organism: Mus musculus
Source: miEAA, GO Annotations indirect mature

microRNAs (3):
mmu-miR-494-3p, mmu-miR-758-3p, mmu-miR-338-3p

microRNA set: fibroblast growth factor receptor signaling pathway involved in positive regulation of cell proliferation in bone marrow (GO:0035604)
